regulation of mitotic metaphase/anaphase transition (GO:0030071)
Mus musculus, miEAA, GO Annotations indirect mature

microRNAs (73):
mmu-miR-758-3p, mmu-miR-467g, mmu-miR-34a-5p, mmu-miR-324-3p, mmu-miR-1a-3p, mmu-miR-136-5p, mmu-miR-544-5p, mmu-miR-707, mmu-miR-30e-5p, mmu-miR-7650-3p, mmu-miR-466n-3p, mmu-miR-743b-3p, mmu-miR-377-3p, mmu-miR-466i-3p, mmu-miR-9-5p, mmu-miR-19b-3p, mmu-miR-129-1-3p, mmu-miR-3473c, mmu-miR-543-3p, mmu-miR-466d-3p, mmu-miR-181a-5p, mmu-miR-541-5p, mmu-miR-297b-3p, mmu-miR-181c-5p, mmu-miR-1198-5p,
mmu-miR-5101, mmu-miR-26a-5p, mmu-miR-181b-5p, mmu-miR-34b-5p, mmu-miR-467f, mmu-miR-466i-5p, mmu-miR-17-5p, mmu-miR-7116-3p, mmu-miR-466d-5p, mmu-miR-343, mmu-miR-329-3p, mmu-miR-743a-3p, mmu-miR-466a-3p, mmu-miR-425-5p, mmu-miR-346-5p, mmu-miR-122-5p, mmu-miR-129-5p, mmu-miR-466k, mmu-miR-466e-3p, mmu-miR-466a-5p, mmu-miR-3085-3p, mmu-miR-340-5p, mmu-miR-142a-3p, mmu-miR-6951-3p, mmu-miR-223-3p,
mmu-miR-362-3p, mmu-miR-466p-5p, mmu-miR-362-5p, mmu-miR-1896, mmu-miR-335-3p, mmu-miR-546, mmu-miR-466f-3p, mmu-miR-181d-5p, mmu-miR-129-2-3p, mmu-miR-301b-3p, mmu-miR-1187, mmu-miR-33-5p, mmu-miR-466e-5p, mmu-miR-466l-5p, mmu-miR-124-3p, mmu-miR-297a-5p, mmu-miR-511-3p, mmu-miR-7b-5p, mmu-miR-669m-3p, mmu-miR-690, mmu-miR-3064-5p, mmu-miR-206-3p, mmu-let-7b-5p
